LINC01920
Homo sapiens, Enrichr library lncHUB lncRNA Co-Expression

Set type: genes whose expression correlates most with the named gene across public RNA-seq samples
Resource: https://amp.pharm.mssm.edu/lnchub/

Genes (100):
ABI3BP, ABL2, ADAM33, ADAMTS2, ADAMTS5, ANGPTL2, ARSI, AXL, BICD2, BMP1, C8orf48, CALU, CAV1, CCL13, CCN4, CCN5, CD109, CD209, CD248, CD276, CFAP58, CGB1, CGB2, CGB3, CGB5,
CMKLR2, CNGB1, COA7, COL6A1, COL6A2, COLGALT1, COPZ2, CORO1C, CT47B1, CTSL, DIRC1, DPP9, E2F7, EMP3, ENTHD1, FAM180A, FAP, FGF16, FGF5, FOLR2, FOSL1, GPX8, HRK, HS3ST2, HS3ST3A1,
HSPA12B, IL26, ITGA5, KRT34, LAMP1, LGALS1, LINC03041, LOXL1, MAFB, METRNL, MMP14, MMP2, MSANTD3, OPN1SW, OR10A6, PAGE5, PANX3, PDCD1LG2, PLEKHM2, PLEKHO1, PPP1R18, PRKAG3, PSG2, PTPRQ, PTX3,
RAB32, RAB3IL1, RCN3, RFPL4AL1, RIN1, RND3, RRAGC, RRP36, RUNX2, SH3BGRL3, SH3GL1, SNAI2, SPHK1, TEX29, TICAM2, TM4SF19, TMEM158, TMEM255B, TRAM2, TUBB6, TWIST1, TWIST2, ULBP2, VASN, VGLL3
